# competitive fitness: increased (part 6 of 11)

Organism: Saccharomyces cerevisiae S288C
Source: Saccharomyces Genome Database phenotype annotations

The ability of a mutant strain to grow or survive under conditions of direct competition with wild type or other mutants.

Genes whose perturbation gives this phenotype, continued:
- SNU23: reduction of function, competitive growth, minimal medium, Relative fitness score: 1.003 PMID:18622397
- YDR445C: null, competitive growth, minimal medium, Relative fitness score: 1.005 PMID:18622397; null, homozygous diploid, competitive growth, glycerol medium (YPG) PMID:23103169
- PLB1: null, competitive growth, minimal medium, Relative fitness score: 1.005 PMID:18622397
- YOR012W: null, competitive growth, minimal medium, Relative fitness score: 1.001 PMID:18622397
- TAP42: reduction of function, competitive growth, minimal medium, Relative fitness score: 1.008 PMID:18622397
- POT1: null, competitive growth, minimal medium, Relative fitness score: 1.009 PMID:18622397; null, homozygous diploid, competitive growth, glycerol medium (YPG) PMID:23103169; null, homozygous diploid, competitive growth, rich medium (YPD) w/6% ethanol (ETH) PMID:23103169; 2 more
- YHR180W: null, competitive growth, minimal medium, Relative fitness score: 1.001 PMID:18622397
- ATG1: null, competitive growth, minimal medium, Relative fitness score: 1.001 PMID:18622397
- SRO77: null, homozygous diploid, competitive growth, rich medium (YPD) w/6% ethanol (ETH) PMID:23103169; null, homozygous diploid, competitive growth, synthetic complete medium (SC) PMID:23103169
- ALD4: null, competitive growth, minimal medium, Relative fitness score: 1.001 PMID:18622397
- YPR071W: null, competitive growth, minimal medium, Relative fitness score: 1.003 PMID:18622397
- ATG36: null, homozygous diploid, competitive growth, glycerol medium (YPG) PMID:23103169; null, homozygous diploid, competitive growth, synthetic complete medium (SC) PMID:23103169; null, homozygous diploid, competitive growth, conditions that mimic Phase I of a batch fermentation (equiv PMID:24040173; 1 more
- NOP8: reduction of function, competitive growth, minimal medium, Relative fitness score: 1.009 PMID:18622397
- TCB1: null, competitive growth, minimal medium, Relative fitness score: 1.003 PMID:18622397; null, homozygous diploid, competitive growth, rich medium (YPD) w/6% ethanol (ETH) PMID:23103169
- ELA1 (elongin A): null, competitive growth, minimal medium, Relative fitness score: 1.009 PMID:18622397
- RBS1: null, homozygous diploid, competitive growth, synthetic oak exudate medium (OAK) PMID:23103169; null, homozygous diploid, competitive growth, conditions that mimic Phase I of a batch fermentation (equiv PMID:24040173
- YPR150W: null, competitive growth, minimal medium, Relative fitness score: 1.013 PMID:18622397; null, homozygous diploid, competitive growth, glycerol medium (YPG) PMID:23103169
- DNF1: null, competitive growth, minimal medium, Relative fitness score: 1.009 PMID:18622397
- RPM2 (ribonuclease P): reduction of function, competitive growth, minimal medium, Relative fitness score: 1.002 PMID:18622397
- YOR300W: null, competitive growth, minimal medium, Relative fitness score: 1.001 PMID:18622397
- RPA14: null, homozygous diploid, competitive growth, glycerol medium (YPG) PMID:23103169; null, homozygous diploid, competitive growth, conditions that mimic Phase II of a batch fermentation (equi PMID:24040173
- SIS1: reduction of function, competitive growth, minimal medium, Relative fitness score: 1.004 PMID:18622397
- SYG1: null, competitive growth, minimal medium, Relative fitness score: 1.002 PMID:18622397
- SAS5: null, competitive growth, minimal medium, Relative fitness score: 1.011 PMID:18622397
- YKL030W: null, competitive growth, minimal medium, Relative fitness score: 1.009 PMID:18622397
- LOT6: null, competitive growth, minimal medium, Relative fitness score: 1.003 PMID:18622397
- CRT10: null, competitive growth, minimal medium, Relative fitness score: 1.001 PMID:18622397
- GCN3: null, competitive growth, minimal medium, Relative fitness score: 1.011 PMID:18622397
- OST3: null, homozygous diploid, competitive growth, conditions that mimic Phase II of a batch fermentation (equi PMID:24040173
- LYS12: null, homozygous diploid, competitive growth, glycerol medium (YPG) PMID:23103169; null, homozygous diploid, competitive growth, rich medium (YPD) w/6% ethanol (ETH) PMID:23103169
- YOL150C: null, competitive growth, minimal medium, Relative fitness score: 1.016 PMID:18622397
- YOL075C (uncharacterized protein): null, competitive growth, minimal medium, Relative fitness score: 1.004 PMID:18622397
- PTH4: null, competitive growth, minimal medium, Relative fitness score: 1.004 PMID:18622397
- YPR195C: null, competitive growth, minimal medium, Relative fitness score: 1.006 PMID:18622397
- RCI37: null, competitive growth, minimal medium, Relative fitness score: 1.003 PMID:18622397; null, competitive growth, YPD PMID:23103169; null, homozygous diploid, competitive growth, glycerol medium (YPG) PMID:23103169; 3 more
- CYC7: null, competitive growth, minimal medium, Relative fitness score: 1.001 PMID:18622397
- GPB1: null, competitive growth, minimal medium, Relative fitness score: 1.036 PMID:18622397; null, homozygous diploid, competitive growth, glycerol medium (YPG) PMID:23103169; null, homozygous diploid, competitive growth, synthetic complete medium (SC) PMID:23103169; 1 more
- UIP5: null, competitive growth, minimal medium, Relative fitness score: 1.005 PMID:18622397
- TRM2: null, competitive growth, minimal medium, Relative fitness score: 1.003 PMID:18622397; null, homozygous diploid, competitive growth, synthetic oak exudate medium (OAK) PMID:23103169
- BIT61: null, competitive growth, minimal medium, Relative fitness score: 1.008 PMID:18622397; null, homozygous diploid, competitive growth, synthetic complete medium (SC) PMID:23103169
- GDE1: null, competitive growth, minimal medium, Relative fitness score: 1.003 PMID:18622397
- YLR125W: null, competitive growth, minimal medium, Relative fitness score: 1.042 PMID:18622397
- NDJ1: null, competitive growth, minimal medium, Relative fitness score: 1.007 PMID:18622397; null, homozygous diploid, competitive growth, conditions that mimic Phase I of a batch fermentation (equiv PMID:24040173
- NIT1: null, competitive growth, minimal medium, Relative fitness score: 1.003 PMID:18622397
- PEX15: null, homozygous diploid, competitive growth, conditions that mimic Phase I of a batch fermentation (equiv PMID:24040173
- GDB1: null, homozygous diploid, competitive growth, conditions that mimic Phase I of a batch fermentation (equiv PMID:24040173
- NUP42: null, homozygous diploid, competitive growth, synthetic complete medium (SC) PMID:23103169
- FAR11: null, competitive growth, minimal medium, Relative fitness score: 1.002 PMID:18622397; null, homozygous diploid, competitive growth, synthetic complete medium (SC) PMID:23103169
- SLY1: reduction of function, competitive growth, minimal medium, Relative fitness score: 1.001 PMID:18622397
- YBR144C: null, homozygous diploid, competitive growth, rich medium (YPD) w/6% ethanol (ETH) PMID:23103169; null, homozygous diploid, competitive growth, synthetic complete medium (SC) PMID:23103169
- GAT3: null, competitive growth, minimal medium, Relative fitness score: 1.005 PMID:18622397
- MID2: null, competitive growth, minimal medium, Relative fitness score: 1.003 PMID:18622397
- TDH2: null, competitive growth, minimal medium, Relative fitness score: 1.012 PMID:18622397; null, competitive growth, YPD PMID:23103169; null, homozygous diploid, competitive growth, glycerol medium (YPG) PMID:23103169; 2 more
- TPK3: null, competitive growth, minimal medium, Relative fitness score: 1.046 PMID:18622397
- MRP8: null, competitive growth, minimal medium, Relative fitness score: 1.004 PMID:18622397
- MBA1: null, homozygous diploid, competitive growth, synthetic complete medium (SC) PMID:23103169
- DSE1: null, homozygous diploid, competitive growth, glycerol medium (YPG) PMID:23103169
- TMA16: null, competitive growth, minimal medium, Relative fitness score: 1.025 PMID:18622397
- MBR1: null, competitive growth, minimal medium, Relative fitness score: 1.013 PMID:18622397
- SMU2: null, homozygous diploid, competitive growth, glycerol medium (YPG) PMID:23103169; null, homozygous diploid, competitive growth, rich medium (YPD) w/6% ethanol (ETH) PMID:23103169
- ERP3: null, competitive growth, minimal medium, Relative fitness score: 1.004 PMID:18622397; null, homozygous diploid, competitive growth, glycerol medium (YPG) PMID:23103169
- MDM10: null, competitive growth, minimal medium, Relative fitness score: 1.002 PMID:18622397
- GRX6: null, homozygous diploid, competitive growth, glycerol medium (YPG) PMID:23103169
- HIM1: null, homozygous diploid, competitive growth, glycerol medium (YPG) PMID:23103169; null, homozygous diploid, competitive growth, synthetic complete medium (SC) PMID:23103169
- NTR2: reduction of function, competitive growth, minimal medium, Relative fitness score: 1.005 PMID:18622397
- YJL211C: null, homozygous diploid, competitive growth, synthetic complete medium (SC) PMID:23103169; null, homozygous diploid, competitive growth, conditions that mimic Phase I of a batch fermentation (equiv PMID:24040173
- YPR092W: null, competitive growth, minimal medium, Relative fitness score: 1.03 PMID:18622397; null, homozygous diploid, competitive growth, glycerol medium (YPG) PMID:23103169; null, homozygous diploid, competitive growth, synthetic complete medium (SC) PMID:23103169
- COM2: null, competitive growth, minimal medium, Relative fitness score: 1.009 PMID:18622397; null, homozygous diploid, competitive growth, conditions that mimic Phase I of a batch fermentation (equiv PMID:24040173
- YNL115C: null, competitive growth, minimal medium, Relative fitness score: 1.002 PMID:18622397; null, homozygous diploid, competitive growth, synthetic complete medium (SC) PMID:23103169
- SCD6: null, homozygous diploid, competitive growth, glycerol medium (YPG) PMID:23103169
- RPS14B: null, competitive growth, minimal medium, Relative fitness score: 1.002 PMID:18622397
- KIN2 (serine/threonine protein kinase KIN2): null, competitive growth, minimal medium, Relative fitness score: 1.033 PMID:18622397
- SPI1: null, competitive growth, minimal medium, Relative fitness score: 1.005 PMID:18622397
- YBR178W: null, competitive growth, minimal medium, Relative fitness score: 1.009 PMID:18622397
- YIL058W: null, homozygous diploid, competitive growth, rich medium (YPD) w/6% ethanol (ETH) PMID:23103169
- PTC6: null, competitive growth, minimal medium, Relative fitness score: 1.004 PMID:18622397; null, homozygous diploid, competitive growth, synthetic complete medium (SC) PMID:23103169
- FLC2: null, homozygous diploid, competitive growth, synthetic complete medium (SC) PMID:23103169; null, homozygous diploid, competitive growth, synthetic oak exudate medium (OAK) PMID:23103169
- AGA1: null, competitive growth, minimal medium, Relative fitness score: 1.002 PMID:18622397
- RFX1: null, homozygous diploid, competitive growth, rich medium (YPD) w/6% ethanol (ETH) PMID:23103169
- UBC11 (putative E2 ubiquitin-protein ligase UBC11): null, competitive growth, minimal medium, Relative fitness score: 1.005 PMID:18622397; null, homozygous diploid, competitive growth, glycerol medium (YPG) PMID:23103169
- OSI1 (Osi1p): null, competitive growth, minimal medium, Relative fitness score: 1.002 PMID:18622397
- GRH1: null, competitive growth, minimal medium, Relative fitness score: 1.004 PMID:18622397; null, homozygous diploid, competitive growth, synthetic oak exudate medium (OAK) PMID:23103169
- SWE1: null, homozygous diploid, competitive growth, conditions that mimic Phase I of a batch fermentation (equiv PMID:24040173; null, homozygous diploid, competitive growth, conditions that mimic Phase II of a batch fermentation (equi PMID:24040173
- NIP1: reduction of function, competitive growth, minimal medium, Relative fitness score: 1.024 PMID:18622397
- SGA1: null, competitive growth, minimal medium, Relative fitness score: 1.007 PMID:18622397
- ALG9: null, competitive growth, minimal medium, Relative fitness score: 1.016 PMID:18622397
- MAC1 (Mac1p): null, homozygous diploid, competitive growth, conditions that mimic Phase I of a batch fermentation (equiv PMID:24040173; null, homozygous diploid, competitive growth, conditions that mimic Phase II of a batch fermentation (equi PMID:24040173
- ARR2: null, competitive growth, minimal medium, Relative fitness score: 1.013 PMID:18622397
- TFS1: null, competitive growth, minimal medium, Relative fitness score: 1.003 PMID:18622397
- ECM5: null, competitive growth, minimal medium, Relative fitness score: 1.007 PMID:18622397
- RFM1: null, homozygous diploid, competitive growth, synthetic complete medium (SC) PMID:23103169; null, homozygous diploid, competitive growth, conditions that mimic Phase I of a batch fermentation (equiv PMID:24040173
- CCL1: reduction of function, competitive growth, minimal medium, Relative fitness score: 1.001 PMID:18622397
- THI72: null, homozygous diploid, competitive growth, glycerol medium (YPG) PMID:23103169
- SOF1: reduction of function, competitive growth, minimal medium, Relative fitness score: 1.001 PMID:18622397
- BNR1: null, competitive growth, minimal medium, Relative fitness score: 1.002 PMID:18622397; null, homozygous diploid, competitive growth, glycerol medium (YPG) PMID:23103169; null, homozygous diploid, competitive growth, rich medium (YPD) w/6% ethanol (ETH) PMID:23103169; 1 more
- ANT1: null, competitive growth, minimal medium, Relative fitness score: 1.013 PMID:18622397
- MMS2: null, homozygous diploid, competitive growth, glycerol medium (YPG) PMID:23103169; null, homozygous diploid, competitive growth, rich medium (YPD) w/6% ethanol (ETH) PMID:23103169
- CAF20: null, homozygous diploid, competitive growth, synthetic complete medium (SC) PMID:23103169
- TPK2: null, competitive growth, minimal medium, Relative fitness score: 1.034 PMID:18622397; null, homozygous diploid, competitive growth, rich medium (YPD) w/6% ethanol (ETH) PMID:23103169
- TDA6: null, homozygous diploid, competitive growth, glycerol medium (YPG) PMID:23103169
- ACE2: null, homozygous diploid, competitive growth, rich medium (YPD) w/6% ethanol (ETH) PMID:23103169
- HRD3: null, competitive growth, minimal medium, Relative fitness score: 1.019 PMID:18622397; null, homozygous diploid, competitive growth, glycerol medium (YPG) PMID:23103169; null, homozygous diploid, competitive growth, rich medium (YPD) w/6% ethanol (ETH) PMID:23103169; 2 more
- HNM1: null, competitive growth, minimal medium, Relative fitness score: 1.001 PMID:18622397
- ROT1: reduction of function, competitive growth, minimal medium, Relative fitness score: 1.010 PMID:18622397
- YOR376W (uncharacterized protein): null, homozygous diploid, competitive growth, glycerol medium (YPG) PMID:23103169
- ERP2 (Erp2p): null, competitive growth, minimal medium, Relative fitness score: 1.003 PMID:18622397; null, homozygous diploid, competitive growth, synthetic complete medium (SC) PMID:23103169
- TFA2: reduction of function, competitive growth, minimal medium, Relative fitness score: 1.007 PMID:18622397
- ALG5: null, competitive growth, minimal medium, Relative fitness score: 1.011 PMID:18622397
- RPN2: reduction of function, competitive growth, minimal medium, Relative fitness score: 1.008 PMID:18622397
- FUN19 (Fun19p): null, competitive growth, minimal medium, Relative fitness score: 1.003 PMID:18622397; null, homozygous diploid, competitive growth, synthetic complete medium (SC) PMID:23103169
- PUS5: null, competitive growth, minimal medium, Relative fitness score: 1.004 PMID:18622397; null, homozygous diploid, competitive growth, rich medium (YPD) w/6% ethanol (ETH) PMID:23103169
- BPT1: null, competitive growth, minimal medium, Relative fitness score: 1.002 PMID:18622397
- PSF1: reduction of function, competitive growth, minimal medium, Relative fitness score: 1.001 PMID:18622397
- PRP43: reduction of function, competitive growth, minimal medium, Relative fitness score: 1.004 PMID:18622397
- PGS1: reduction of function, competitive growth, minimal medium, Relative fitness score: 1.005 PMID:18622397
- YDR131C: null, homozygous diploid, competitive growth, rich medium (YPD) w/6% ethanol (ETH) PMID:23103169
- TFA1: reduction of function, competitive growth, minimal medium, Relative fitness score: 1.002 PMID:18622397
- HER1: null, competitive growth, minimal medium, Relative fitness score: 1.016 PMID:18622397
- ATO3 (putative ammonium permease ATO3): null, competitive growth, minimal medium, Relative fitness score: 1.005 PMID:18622397
- ATS1: null, homozygous diploid, competitive growth, synthetic complete medium (SC) PMID:23103169
- CDC60: reduction of function, competitive growth, minimal medium, Relative fitness score: 1.011 PMID:18622397
- ENP2: reduction of function, competitive growth, minimal medium, Relative fitness score: 1.002 PMID:18622397
- NVJ2: null, competitive growth, minimal medium, Relative fitness score: 1.017 PMID:18622397; null, homozygous diploid, competitive growth, glycerol medium (YPG) PMID:23103169; null, homozygous diploid, competitive growth, synthetic complete medium (SC) PMID:23103169
- MSS4: reduction of function, competitive growth, minimal medium, Relative fitness score: 1.011 PMID:18622397
- YKL033W-A: null, competitive growth, minimal medium, Relative fitness score: 1.017 PMID:18622397
- ELO2: null, homozygous diploid, competitive growth, conditions that mimic Phase II of a batch fermentation (equi PMID:24040173
- SCC4: reduction of function, competitive growth, minimal medium, Relative fitness score: 1.006 PMID:18622397
- YPL150W: null, homozygous diploid, competitive growth, rich medium (YPD) w/6% ethanol (ETH) PMID:23103169; null, homozygous diploid, competitive growth, synthetic complete medium (SC) PMID:23103169
- YOR238W: null, competitive growth, minimal medium, Relative fitness score: 1.004 PMID:18622397; null, homozygous diploid, competitive growth, synthetic complete medium (SC) PMID:23103169
- OPI10: null, competitive growth, minimal medium, Relative fitness score: 1.005 PMID:18622397
- EMA17: null, competitive growth, YPD PMID:23103169; null, homozygous diploid, competitive growth, glycerol medium (YPG) PMID:23103169; null, homozygous diploid, competitive growth, rich medium (YPD) w/6% ethanol (ETH) PMID:23103169; 2 more
- YIL092W: null, competitive growth, YPD PMID:23103169; null, homozygous diploid, competitive growth, glycerol medium (YPG) PMID:23103169; null, homozygous diploid, competitive growth, rich medium (YPD) w/6% ethanol (ETH) PMID:23103169; 3 more
- CHA4: null, competitive growth, minimal medium, Relative fitness score: 1.004 PMID:18622397; null, homozygous diploid, competitive growth, synthetic complete medium (SC) PMID:23103169
- YJL218W (acetyltransferase): null, competitive growth, minimal medium, Relative fitness score: 1.037 PMID:18622397; null, homozygous diploid, competitive growth, glycerol medium (YPG) PMID:23103169; null, homozygous diploid, competitive growth, synthetic complete medium (SC) PMID:23103169
- GPX1: null, competitive growth, minimal medium, Relative fitness score: 1.003 PMID:18622397
- RPA34: null, homozygous diploid, competitive growth, glycerol medium (YPG) PMID:23103169
- TCA17 (Tca17p): null, competitive growth, minimal medium, Relative fitness score: 1.009 PMID:18622397; null, homozygous diploid, competitive growth, synthetic oak exudate medium (OAK) PMID:23103169
- RLM1: null, homozygous diploid, competitive growth, glycerol medium (YPG) PMID:23103169
- HVG1: null, competitive growth, minimal medium, Relative fitness score: 1.005 PMID:18622397
- RPC34: reduction of function, competitive growth, minimal medium, Relative fitness score: 1.012 PMID:18622397
- FMP40: null, competitive growth, minimal medium, Relative fitness score: 1.009 PMID:18622397
- SAN1: null, homozygous diploid, competitive growth, glycerol medium (YPG) PMID:23103169
- CRD1: null, homozygous diploid, competitive growth, synthetic oak exudate medium (OAK) PMID:23103169
- LDS1: null, competitive growth, minimal medium, Relative fitness score: 1.001 PMID:18622397; null, homozygous diploid, competitive growth, synthetic complete medium (SC) PMID:23103169
- YPS7: null, competitive growth, minimal medium, Relative fitness score: 1.007 PMID:18622397
- SEC14 (phosphatidylinositol/phosphatidylcholine transfer protein SEC14): reduction of function, competitive growth, minimal medium, Relative fitness score: 1.016 PMID:18622397
- YBR300C: null, competitive growth, minimal medium, Relative fitness score: 1.008 PMID:18622397; null, homozygous diploid, competitive growth, synthetic complete medium (SC) PMID:23103169
- OM45: null, competitive growth, minimal medium, Relative fitness score: 1.006 PMID:18622397; null, homozygous diploid, competitive growth, rich medium (YPD) w/6% ethanol (ETH) PMID:23103169; null, homozygous diploid, competitive growth, synthetic complete medium (SC) PMID:23103169
- GAC1: null, homozygous diploid, competitive growth, glycerol medium (YPG) PMID:23103169; null, homozygous diploid, competitive growth, synthetic complete medium (SC) PMID:23103169; null, homozygous diploid, competitive growth, conditions that mimic Phase II of a batch fermentation (equi PMID:24040173
- RPS28A: null, homozygous diploid, competitive growth, glycerol medium (YPG) PMID:23103169
- ERV29: null, homozygous diploid, competitive growth, synthetic oak exudate medium (OAK) PMID:23103169
- CAC2: null, homozygous diploid, competitive growth, synthetic complete medium (SC) PMID:23103169
- YKL070W: null, competitive growth, minimal medium, Relative fitness score: 1.005 PMID:18622397
- YTP1: null, competitive growth, minimal medium, Relative fitness score: 1.018 PMID:18622397
- LPL1: null, competitive growth, minimal medium, Relative fitness score: 1.026 PMID:18622397
- FLR1: null, competitive growth, minimal medium, Relative fitness score: 1.001 PMID:18622397
- RHB1: null, competitive growth, YPD PMID:23103169; null, homozygous diploid, competitive growth, glycerol medium (YPG) PMID:23103169; null, homozygous diploid, competitive growth, synthetic complete medium (SC) PMID:23103169
- YHS7: null, competitive growth, minimal medium, Relative fitness score: 1.005 PMID:18622397; null, homozygous diploid, competitive growth, glycerol medium (YPG) PMID:23103169; null, homozygous diploid, competitive growth, rich medium (YPD) w/6% ethanol (ETH) PMID:23103169; 1 more
- PFK26: null, competitive growth, minimal medium, Relative fitness score: 1.012 PMID:18622397; null, homozygous diploid, competitive growth, glycerol medium (YPG) PMID:23103169; null, homozygous diploid, competitive growth, conditions that mimic Phase I of a batch fermentation (equiv PMID:24040173; 1 more
- WHI2 (Whi2p): null, competitive growth, YPD PMID:23103169; null, homozygous diploid, competitive growth, glycerol medium (YPG) PMID:23103169; null, homozygous diploid, competitive growth, rich medium (YPD) w/6% ethanol (ETH) PMID:23103169; 2 more
- COG7: null, homozygous diploid, competitive growth, glycerol medium (YPG) PMID:23103169
- ERP4: null, competitive growth, minimal medium, Relative fitness score: 1.001 PMID:18622397
- YJR146W: null, competitive growth, minimal medium, Relative fitness score: 1.005 PMID:18622397
- SRF1: null, homozygous diploid, competitive growth, glycerol medium (YPG) PMID:23103169
- MEI5: null, competitive growth, minimal medium, Relative fitness score: 1.017 PMID:18622397; null, homozygous diploid, competitive growth, glycerol medium (YPG) PMID:23103169; null, homozygous diploid, competitive growth, synthetic oak exudate medium (OAK) PMID:23103169
- THI3: null, homozygous diploid, competitive growth, rich medium (YPD) w/6% ethanol (ETH) PMID:23103169
- CDC13: reduction of function, competitive growth, minimal medium, Relative fitness score: 1.003 PMID:18622397
- CIA1: reduction of function, competitive growth, minimal medium, Relative fitness score: 1.003 PMID:18622397
- PMT2: null, competitive growth, minimal medium, Relative fitness score: 1.006 PMID:18622397
- YGR237C: null, homozygous diploid, competitive growth, glycerol medium (YPG) PMID:23103169; null, homozygous diploid, competitive growth, rich medium (YPD) w/6% ethanol (ETH) PMID:23103169; null, homozygous diploid, competitive growth, conditions that mimic Phase I of a batch fermentation (equiv PMID:24040173
- YIL102C: null, competitive growth, minimal medium, Relative fitness score: 1.002 PMID:18622397
- PFS1: null, competitive growth, minimal medium, Relative fitness score: 1.001 PMID:18622397
- DAL2: null, competitive growth, minimal medium, Relative fitness score: 1.008 PMID:18622397
- PPT1: null, homozygous diploid, competitive growth, glycerol medium (YPG) PMID:23103169; null, homozygous diploid, competitive growth, synthetic oak exudate medium (OAK) PMID:23103169
- PTP2: null, competitive growth, minimal medium, Relative fitness score: 1.008 PMID:18622397
- RFS1: null, competitive growth, minimal medium, Relative fitness score: 1.005 PMID:18622397
- SNP1: reduction of function, competitive growth, minimal medium, Relative fitness score: 1.008 PMID:18622397
- VPS36: null, homozygous diploid, competitive growth, conditions that mimic Phase I of a batch fermentation (equiv PMID:24040173
- SPS18: null, homozygous diploid, competitive growth, synthetic complete medium (SC) PMID:23103169
- IGO1: null, competitive growth, minimal medium, Relative fitness score: 1.002 PMID:18622397
- TSL1: null, homozygous diploid, competitive growth, conditions that mimic Phase I of a batch fermentation (equiv PMID:24040173
- SPO71: null, competitive growth, minimal medium, Relative fitness score: 1.005 PMID:18622397
- UTR1: null, competitive growth, minimal medium, Relative fitness score: 1.002 PMID:18622397
- SRL1: null, competitive growth, minimal medium, Relative fitness score: 1.015 PMID:18622397; null, homozygous diploid, competitive growth, rich medium (YPD) w/6% ethanol (ETH) PMID:23103169
- SVP26: null, competitive growth, minimal medium, Relative fitness score: 1.001 PMID:18622397
- PRD1: null, homozygous diploid, competitive growth, glycerol medium (YPG) PMID:23103169
- PUT1: null, competitive growth, minimal medium, Relative fitness score: 1.004 PMID:18622397
- AVO2: null, competitive growth, minimal medium, Relative fitness score: 1.003 PMID:18622397
- MST27: null, homozygous diploid, competitive growth, glycerol medium (YPG) PMID:23103169
- MCH2: null, competitive growth, minimal medium, Relative fitness score: 1.006 PMID:18622397
- MRX7: null, competitive growth, minimal medium, Relative fitness score: 1.007 PMID:18622397; null, competitive growth, YPD PMID:23103169; null, homozygous diploid, competitive growth, glycerol medium (YPG) PMID:23103169; 1 more
- TRM10: null, competitive growth, minimal medium, Relative fitness score: 1.002 PMID:18622397
- LDB17: null, homozygous diploid, competitive growth, glycerol medium (YPG) PMID:23103169
- YOS9: null, homozygous diploid, competitive growth, synthetic complete medium (SC) PMID:23103169
- YBR064W: null, competitive growth, minimal medium, Relative fitness score: 1.005 PMID:18622397
- BIG1: reduction of function, competitive growth, minimal medium, Relative fitness score: 1.011 PMID:18622397
- AIM20: null, homozygous diploid, competitive growth, glycerol medium (YPG) PMID:23103169; null, homozygous diploid, competitive growth, rich medium (YPD) w/6% ethanol (ETH) PMID:23103169; null, homozygous diploid, competitive growth, synthetic complete medium (SC) PMID:23103169; 3 more
- YLR257W: null, competitive growth, minimal medium, Relative fitness score: 1.001 PMID:18622397
- ASN1: null, homozygous diploid, competitive growth, synthetic complete medium (SC) PMID:23103169
- LCL2 (Lcl2p): null, competitive growth, minimal medium, Relative fitness score: 1.014 PMID:18622397; null, homozygous diploid, competitive growth, glycerol medium (YPG) PMID:23103169; null, homozygous diploid, competitive growth, rich medium (YPD) w/6% ethanol (ETH) PMID:23103169; 1 more
- FMO1: null, homozygous diploid, competitive growth, glycerol medium (YPG) PMID:23103169
- OSW2: null, competitive growth, minimal medium, Relative fitness score: 1.006 PMID:18622397; null, homozygous diploid, competitive growth, rich medium (YPD) w/6% ethanol (ETH) PMID:23103169
- MND2: null, homozygous diploid, competitive growth, conditions that mimic Phase II of a batch fermentation (equi PMID:24040173
- YCL074W (pseudo): null, competitive growth, minimal medium, Relative fitness score: 1.003 PMID:18622397
- HOI1: null, competitive growth, minimal medium, Relative fitness score: 1.002 PMID:18622397; null, homozygous diploid, competitive growth, synthetic complete medium (SC) PMID:23103169
- HPA2: null, competitive growth, minimal medium, Relative fitness score: 1.002 PMID:18622397
- YKR070W: null, competitive growth, minimal medium, Relative fitness score: 1.001 PMID:18622397
- YPT52: null, homozygous diploid, competitive growth, synthetic complete medium (SC) PMID:23103169
- SEC59: reduction of function, competitive growth, minimal medium, Relative fitness score: 1.009 PMID:18622397
- YMR326C: null, competitive growth, minimal medium, Relative fitness score: 1.004 PMID:18622397
- CPR3: null, homozygous diploid, competitive growth, synthetic complete medium (SC) PMID:23103169

Child terms with annotated genes: competitive fitness: increased (ethanol) (635)
